Organism: Homo sapiens
Source: DISEASES (Jensen lab), knowledge channel; confidence from 1 to 5

Genes annotated directly (1):
- SLC6A19 (solute carrier family 6 member 19): confidence 5, MedlinePlus

Term: Hartnup disease
An amino acid metabolic disorder that is caused by abnormalities of the renal tubules and is characterized especially by aminoaciduria involving only monocarboxylic monoamines, a dry red scaly rash, and episodic muscular incoordination due to the effects of the disease on the cerebellum.
Identifier: DOID:1060
Synonyms: aminoaciduria, Hartnup type; deficiency of tryptophan oxygenase; Hartnup disorder; HND; neutral 1 amino acid transport defect; neutral amino acids transport disorder
Parent terms: is a Renal Aminoacidurias; is a Metabolic Brain Diseases, Inborn; is a Amino Acid Transport Disorders, Inborn; is a amino acid metabolic disorder
